spondyloepiphyseal dysplasia, Holling type
Xenopus laevis, Alliance of Genome Resources disease annotations

A spondyloepiphyseal dysplasia characterized by disproportionate short stature and abnormalities of both the axial and appendicular skeleton with epiphyseal anomalies most prominent that has material basis in homozygous mutation in the BNIP1 gene on chromosome 5q35.

Identifier: DOID:0070825
Synonyms: SEDH
Parent terms: is a autosomal recessive disease; is a spondyloepiphyseal dysplasia
Evidence codes: IEA electronic annotation

Associated genes (2):
- bnip1.L (BCL2/adenovirus E1B 19kDa interacting protein 1 L homeolog): implicated via orthology, IEA based on BNIP1 (Hsa)
- bnip1.S (BCL2/adenovirus E1B 19kDa interacting protein 1 S homeolog): implicated via orthology, IEA based on BNIP1 (Hsa)
